Pik3r3
Mus musculus, miEAA, miRTarBase mature

microRNAs (10):
- mmu-miR-124-3p
- mmu-miR-15a-5p
- mmu-miR-19b-3p
- mmu-miR-223-3p
- mmu-miR-26a-5p
- mmu-miR-297a-5p
- mmu-miR-344f-3p
- mmu-miR-5101
- mmu-miR-669b-5p
- mmu-miR-878-5p
